# Acute Coronary Syndrome

Organism: Homo sapiens
Source: Enrichr library PhenGenI Association 2021
Set type: genes mapped to variants associated with a trait
Resource: https://www.ncbi.nlm.nih.gov/gap/phegeni

Genes (15):
SLCO1B1, GJC3, CST3, CYP3A7-CYP3A51P, UGT2B7, SLCO1A2, CYP3A4, CST4, NYAP1, ARPC1A, AGFG2, CASTOR3P, AZGP1, ADCY9, CYP3A43
